GO term: cell redox homeostasis
Species: Arabidopsis thaliana
Database: Gene Ontology annotations
Description: Any process that maintains the redox environment of a cell or compartment within a cell.
Identifier: GO:0045454
Parent terms: is a cellular homeostasis
Aspect: biological process
Evidence codes: IBA biological aspect of ancestor; IDA direct assay; IEA electronic annotation; IGI genetic interaction; IMP mutant phenotype

Genes annotated directly (25):
- 2-Cys Prx B (2-cysteine peroxiredoxin B): acts upstream of or within, IMP PMID:30104347 | involved in, IBA; IEA
- AT1G50950 (protein disulfide-isomerase 5-like protein (DUF1692)): involved in, IEA
- AT1G52990 (thioredoxin family protein): involved in, IEA
- AT3G11630 (Thioredoxin superfamily protein): acts upstream of or within, IMP PMID:30104347 | involved in, IBA; IEA
- AT3G14395 (uncharacterized protein): acts upstream of or within, IMP PMID:28649257
- AT4G32580 (Thioredoxin superfamily protein): involved in, IBA; IEA
- ATHM3 (Thioredoxin superfamily protein): involved in, IMP PMID:19218459; IBA
- CAT2: acts upstream of or within, IMP PMID:17877712
- CBSX3 (Cystathionine beta-synthase (CBS) family protein): acts upstream of or within, IDA PMID:22021414
- CcdA (cytochrome c biogenesis protein family): acts upstream of or within, IMP PMID:20214498 | involved in, IBA
- CDSP32 (chloroplastic drought-induced stress protein of 32 kD): involved in, IDA PMID:12084836; IBA
- emb2458 (FtsH extracellular protease family): acts upstream of or within, IMP PMID:30137570
- GASA4 (GAST1 protein homolog 4): acts upstream of or within, IMP PMID:21143681
- GR (glutathione reductase): involved in, IEA; IBA
- GR1: involved in, IEA; IBA
- LEJ1 (Cystathionine beta-synthase (CBS) family protein): acts upstream of or within, IDA PMID:22021414
- LEJ2 (Cystathionine beta-synthase (CBS) family protein): acts upstream of or within, IDA PMID:22021414
- NTRC (NADPH-dependent thioredoxin reductase C): involved in, IDA PMID:16884685; IBA
- PSBY (photosystem II BY): acts upstream of or within, IMP PMID:27220875 | involved in, IBA
- SCR (GRAS family transcription factor): acts upstream of or within, IMP PMID:34056773
- TRX z (Thioredoxin z): acts upstream of or within, IMP PMID:20511297 | involved in, IEA
- TRXF1 (thioredoxin F-type 1): acts upstream of or within, IGI with TRXF2 PMID:26842981 | involved in, IBA; IEA
- TRXF2 (thioredoxin F2): acts upstream of or within, IGI with TRXF1 PMID:26842981 | involved in, IBA; IEA
- WCRKC1 (WCRKC thioredoxin 1): acts upstream of or within, IDA PMID:30104347 | involved in, IBA
- WCRKC2 (WCRKC thioredoxin 2): acts upstream of or within, IDA PMID:30104347

Genes annotated directly: involved in, IBA (30):
ACHT1, ACHT2, ACHT3, ACHT4, ACHT5, AT1G60740, AT1G65990, AT3G52960, AT3G56420, AT5G06430, ATTRX4, CXXS1, CXXS2, NTRA, NTRB, PER1, PRXIIF, PRXQ, SELT, TH7, TH8, TH9, TO1, TO2, TPX1,
TPX2, TRX1, TRX2, TRX3, TRX5
